GO term: female germ cell nucleus
Species: Drosophila melanogaster
Database: Gene Ontology annotations
Description: The nucleus of the female germ cell, a reproductive cell in females.
Identifier: GO:0001674
Synonyms: female germ-cell nucleus
Parent terms: is a germ cell nucleus
Child terms with annotated genes: germinal vesicle (6)
Aspect: cellular component
Evidence codes: IDA direct assay

Genes annotated directly (4):
- mio (missing oocyte): located in, IDA PMID:14973288
- ord (orientation disruptor): located in, IDA PMID:12062057
- Trf2 (TATA box binding protein-related factor 2): located in, IDA PMID:17015475
- wuho (wuho): located in, IDA PMID:16762337

Further genes annotated to more specific terms (6):
- Hira (hira)
- mh (maternal haploid)
- SMC6 (Structural maintenance of chromosomes 6)
- wcd (wicked)
- XNP (XNP)
- yem (yemanuclein)
